GO term: histone H2A acetyltransferase activity
Species: Macaca mulatta
Database: Gene Ontology annotations
Description: Catalysis of the reaction: acetyl-CoA + histone H2A L-lysine = CoA + histone H2A N6-acetyl-L-lysine.
Identifier: GO:0043998
Synonyms: H2A histone acetylase activity; H2A histone acetyltransferase activity; H2A histone lysine N-acetyltransferase activity
Parent terms: is a histone acetyltransferase activity
Child terms with annotated genes: histone H2AK5 acetyltransferase activity (1)
Aspect: molecular function
Evidence codes: IBA biological aspect of ancestor; IEA electronic annotation

Genes annotated directly (3):
- ING3 (inhibitor of growth family member 3): contributes to, IEA
- KAT5 (lysine acetyltransferase 5): enables, IEA
- NAA40 (N-alpha-acetyltransferase 40, NatD catalytic subunit): enables, IBA; IEA
